pyrimidine deoxyribonucleosides degradation
Mus musculus, MouseCyc, ConsensusPathDB

Genes (5):
Aicda, Apobec1, Cda, Dera, Tymp
